Prolyl endopeptidase FAP (FAP)
Therapeutic Target Database, clinical trial target

Gene: FAP
Synonyms: Integral membrane serine protease; Fibroblast activation protein alpha; FAP; Antiplasmin-cleaving enzyme; APCE; 170-kDa melanoma membrane-bound gelatinase
Class: Peptidase
EC number: EC 3.4.21.26
Function: Cell surface glycoprotein serine protease that participatesin extracellular matrix degradation and involved in many cellular processes including tissue remodeling, fibrosis, wound healing, inflammation and tumor growth. Both plasma membrane and soluble formsexhibit post-proline cleaving endopeptidase activity, with a marked preference for Ala/Ser-Gly-Pro-Ser/Asn/Ala consensus sequences, on substrate such as alpha-2-antiplasmin SERPINF2 and SPRY2 (PubMed:14751930, PubMed:16223769, PubMed:16480718, PubMed:16410248, PubMed:17381073, PubMed:18095711, PubMed:21288888, PubMed:24371721). Degrade also gelatin, heat-denatured type I collagen, but not native collagen type I and IV, vibronectin, tenascin, laminin, fibronectin, fibrin or casein (PubMed:9065413, PubMed:2172980, PubMed:7923219, PubMed:10347120, PubMed:10455171, PubMed:12376466, PubMed:16223769, PubMed:16651416, PubMed:18095711). Have also dipeptidyl peptidase activity, exhibiting the ability to hydrolyze the prolyl bond two residues from the N-terminus of synthetic dipeptide substrates provided that the penultimate residue is proline, with a preference for Ala-Pro, Ile-Pro, Gly-Pro, Arg-Pro and Pro-Pro (PubMed:10347120, PubMed:10593948, PubMed:16175601, PubMed:16223769, PubMed:16651416, PubMed:16410248, PubMed:17381073, PubMed:21314817, PubMed:24371721, PubMed:24717288). Natural neuropeptide hormones for dipeptidyl peptidase are the neuropeptide Y (NPY), peptide YY (PYY), substance P (TAC1) and brain natriuretic peptide 32 (NPPB) (PubMed:21314817). The plasma membrane form, in association with either DPP4, PLAUR or integrins, is involved in the pericellular proteolysis of the extracellular matrix (ECM), and hence promotes cell adhesion, migration and invasion through the ECM. Plays a role in tissue remodeling during development and wound healing. Participates in the cell invasiveness towards the ECM in malignant melanoma cancers. Enhances tumor growth progression by increasing angiogenesis, collagen fiber degradation and apoptosis and by reducing antitumor response of the immune system. Promotes glioma cell invasion through the brain parenchyma by degrading the proteoglycan brevican. Acts as a tumor suppressor in melanocytic cells through regulation of cell proliferation and survival in a serine protease activity-independent manner.

Drugs by highest clinical status
Phase 3: Talabostat (inhibitor)
Phase 2: BIBH 1; Sibrotuzumab
Phase 1: RG7461 (antagonist); AMG 506; NG-641
Preclinical: FAP5-DM1; PT630
Investigative: MIP-1231 (antagonist); FE-999040 (inhibitor); VA-119930 (inhibitor); ARI-3099 (inhibitor)
